# extracellular matrix structural constituent conferring compression resistance (GO:0030021)

Organism: Homo sapiens
Source: miEAA, GO Annotations indirect mature

microRNAs (113):
- hsa-miR-1272
- hsa-miR-3154
- hsa-miR-4266
- hsa-miR-4769-3p
- hsa-miR-23c
- hsa-miR-23b-3p
- hsa-miR-5011-3p
- hsa-miR-6859-5p
- hsa-miR-92a-2-5p
- hsa-miR-3179
- hsa-miR-6770-5p
- hsa-miR-6870-5p
- hsa-miR-4476
- hsa-miR-4306
- hsa-miR-302c-5p
- hsa-miR-3916
- hsa-miR-7154-3p
- hsa-miR-578
- hsa-miR-5003-3p
- hsa-miR-6848-5p
- hsa-miR-6876-5p
- hsa-miR-4294
- hsa-miR-3680-3p
- hsa-miR-6756-5p
- hsa-miR-3978
- hsa-miR-129-5p
- hsa-miR-4447
- hsa-miR-625-5p
- hsa-miR-4668-5p
- hsa-miR-513a-5p
- hsa-miR-1322
- hsa-miR-4791
- hsa-miR-765
- hsa-miR-627-3p
- hsa-miR-3148
- hsa-miR-4666b
- hsa-miR-4525
- hsa-miR-5010-5p
- hsa-miR-124-3p
- hsa-miR-507
- hsa-miR-4665-5p
- hsa-miR-6817-5p
- hsa-miR-6777-3p
- hsa-miR-6805-5p
- hsa-miR-6766-5p
- hsa-miR-6511b-5p
- hsa-miR-3150b-3p
- hsa-miR-4472
- hsa-miR-23a-3p
- hsa-miR-1275
- hsa-miR-6846-5p
- hsa-miR-4644
- hsa-miR-6825-5p
- hsa-miR-3125
- hsa-miR-557
- hsa-miR-545-3p
- hsa-miR-6794-5p
- hsa-miR-133b
- hsa-miR-4695-5p
- hsa-miR-526b-5p
- hsa-miR-3185
- hsa-miR-3714
- hsa-miR-130a-5p
- hsa-miR-181a-5p
- hsa-miR-663a
- hsa-miR-21-5p
- hsa-miR-3119
- hsa-miR-548an
- hsa-miR-6811-5p
- hsa-miR-7106-5p
- hsa-miR-5698
- hsa-miR-4727-5p
- hsa-miR-103a-3p
- hsa-miR-133a-3p
- hsa-miR-5587-5p
- hsa-miR-3180-5p
- hsa-miR-1972
- hsa-miR-107
- hsa-miR-4716-3p
- hsa-miR-4311
- hsa-miR-218-5p
- hsa-miR-7109-5p
- hsa-miR-450b-5p
- hsa-miR-4436b-5p
- hsa-miR-3665
- hsa-miR-6828-5p
- hsa-miR-6124
- hsa-miR-4533
- hsa-miR-26b-5p
- hsa-miR-4536-5p
- hsa-miR-643
- hsa-miR-6801-5p
- hsa-miR-657
- hsa-miR-552-5p
- hsa-miR-4717-3p
- hsa-miR-185-5p
- hsa-miR-4681
- hsa-miR-4784
- hsa-miR-335-3p
- hsa-miR-5197-3p
- hsa-miR-346
- hsa-miR-488-3p
- hsa-miR-665
- hsa-miR-361-3p
- hsa-miR-3201
- hsa-miR-6856-5p
- hsa-miR-7111-5p
- hsa-miR-8485
- hsa-miR-6758-5p
- hsa-miR-4779
- hsa-miR-4723-5p
- hsa-miR-370-5p
- hsa-miR-335-5p
